GO term: L-citrulline biosynthetic process
Species: Rattus norvegicus
Database: Gene Ontology annotations
Description: The chemical reactions and pathways resulting in the formation of L-citrulline, N5-carbamoyl-L-ornithine, an alpha amino acid not found in proteins.
Identifier: GO:0019240
Synonyms: citrulline anabolism; citrulline biosynthesis; citrulline formation; citrulline synthesis
Parent terms: is a amino acid biosynthetic process; is a non-proteinogenic amino acid biosynthetic process
Aspect: biological process
Evidence codes: IBA biological aspect of ancestor; IDA direct assay; IEA electronic annotation; ISO sequence orthology

Genes annotated directly (3):
- Otc (ornithine transcarbamylase): involved in, IDA PMID:9472964; IBA; IEA; ISO
- Aldh18a1 (aldehyde dehydrogenase 18 family, member A1): involved in, IEA; ISO
- Cad (carbamoyl-phosphate synthetase 2, aspartate transcarbamylase, and dihydroorotase): involved in, IDA PMID:7053379
